# negative regulation of integrin activation

Organism: Bos taurus
Source: Gene Ontology annotations
Aspect: biological process
Evidence codes: IEA electronic annotation; ISS sequence or structural similarity

Any process that stops, prevents, or reduces the frequency, rate, or extent of integrin activation.

Genes annotated directly (1):
- PTGER4 (prostaglandin E receptor 4): involved in, IEA; ISS

Identifier: GO:0033624
Synonyms: negative regulation of integrin complex activation
Parent terms: is a negative regulation of protein-containing complex assembly; is a regulation of integrin activation
Regulates: negatively regulates integrin activation
